Organism: Saccharomyces cerevisiae S288C
Source: Gene Ontology annotations
Aspect: cellular component
Evidence codes: EXP inferred from experiment; HDA high-throughput direct assay; IBA biological aspect of ancestor; IC inferred by curator; IDA direct assay; IEA electronic annotation; IMP mutant phenotype; ISS sequence or structural similarity; NAS non-traceable author statement

Genes annotated directly (102):
- AKR1 (palmitoyltransferase AKR1): located in, IDA PMID:16647879; IEA
- AKR2 (putative palmitoyltransferase AKR2): located in, IDA PMID:16647879; IEA
- APL5 (Apl5p): located in, EXP PMID:10559961; EXP PMID:14562095; IEA
- APL6 (AP-3 complex subunit beta): located in, EXP PMID:10559961; EXP PMID:14562095; IEA
- APM3 (Apm3p): located in, EXP PMID:10559961; EXP PMID:14562095; IEA
- APS1 (Aps1p): located in, ISS; IEA
- APS3 (Aps3p): located in, EXP PMID:14562095; IEA
- ARF1 (Arf family GTPase ARF1): is active in, IDA PMID:20841378 | located in, HDA PMID:14562095; EXP PMID:15504911; IDA PMID:20841378; IMP PMID:34830155; 1 more
- ARF2 (Arf family GTPase ARF2): located in, HDA PMID:14562095; IDA PMID:20841378; IEA
- ARL1 (Arf family GTPase ARL1): is active in, IBA | located in, EXP PMID:12620188; EXP PMID:12620189; IDA PMID:15077113; IDA PMID:15564045; 1 more
- ARL3 (Arf family GTPase ARL3): is active in, IBA | located in, IDA PMID:15077113; IDA PMID:15077114; IEA
- ARV1 (sterol homeostasis protein ARV1): located in, IDA PMID:12145310
- AST1 (Ast1p): located in, IDA PMID:11739806
- AUR1 (inositol phosphorylceramide synthase): located in, IDA PMID:10888667
- CCC1 (Ccc1p): located in, IDA PMID:8866476
- CPT1 (diacylglycerol cholinephosphotransferase): located in, IDA PMID:8543066
- CSG2 (mannosylinositol phosphorylceramide synthase regulatory subunit): located in, IDA PMID:12954640; NAS PMID:12954640
- CSH1 (mannosylinositol phosphorylceramide synthase catalytic subunit CSH1): located in, IDA PMID:12954640
- EPT1 (bifunctional diacylglycerol cholinephosphotransferase/ethanolaminephosphotransferase): located in, HDA PMID:14562095
- GDA1 (guanosine diphosphatase): is active in, IBA | located in, IDA PMID:9614179; IEA
- GDT1 (putative ribosome biosynthesis protein GDT1): is active in, IBA | located in, IDA PMID:23569283; IEA
- GEF1 (Gef1p): is active in, IBA | located in, IDA PMID:15710404
- GOT1 (Got1p): located in, IDA PMID:19383723
- GRX6 (glutathione-disulfide reductase GRX6): located in, IDA PMID:18503006
- GRX7 (glutathione-disulfide reductase GRX7): located in, IDA PMID:18503006
- GYP1 (GTPase-activating protein GYP1): is active in, IBA | located in, IDA PMID:11359917
- HRR25 (serine/threonine protein kinase HRR25): located in, IDA PMID:21532587
- IMH1 (Imh1p): is active in, IBA | located in, IDA PMID:15077113
- KEI1 (Kei1p): located in, HDA PMID:14690591
- KHA1 (Kha1p): is active in, IBA | located in, IDA PMID:15926887
- KRE2 (alpha-1,2-mannosyltransferase KRE2): is active in, IBA | located in, IDA PMID:7490293
- KSH1 (Ksh1p): is active in, IDA PMID:19942856; IBA | located in, IDA PMID:19942856
- KTR1 (alpha-1,2-mannosyltransferase KTR1): is active in, IBA | located in, IDA PMID:8631921
- KTR2 (mannosyltransferase KTR2): is active in, IBA | located in, IDA PMID:8631921
- KTR4 (putative mannosyltransferase): is active in, IBA | located in, ISS PMID:7975899
- KTR5 (putative mannosyltransferase): is active in, IBA | located in, ISS PMID:9090056
- KTR7 (putative mannosyltransferase): is active in, IBA | located in, ISS PMID:9878809
- LAA1 (AP-1 complex accessory protein LAA1): is active in, IBA | located in, EXP PMID:16687571; EXP PMID:16702403; IEA
- LCB4 (sphinganine kinase LCB4): located in, IDA PMID:12459470
- LCB5 (sphinganine kinase LCB5): located in, IDA PMID:12493772
- LDB19 (Ldb19p): located in, IDA PMID:22118465; IEA
- LLP1 (dolichol-linked oligosaccharide pyrophosphatase LLP1): is active in, IDA PMID:41020759; IBA
- MNN1 (alpha-1,3-mannosyltransferase MNN1): is active in, IBA | located in, IDA PMID:7962051; IEA
- MNN2 (alpha-1,2-mannosyltransferase MNN2): is active in, IBA | located in, IDA PMID:9756928; IEA
- MNN4 (Mnn4p): located in, IDA PMID:30842360
- MNN5 (alpha-1,2-mannosyltransferase MNN5): is active in, IBA | located in, IDA PMID:9756928; IEA
- MNT2 (alpha-1,3-mannosyltransferase MNT2): is active in, IBA | located in, IDA PMID:30700649; IEA; ISS PMID:10521541
- MNT3 (alpha-1,3-mannosyltransferase MNT3): is active in, IBA | located in, IDA PMID:30700649; IEA
- MON2 (Mon2p): located in, IDA PMID:16301316
- MST27 (DUP240 family protein MST27): located in, IDA PMID:12925749; IEA
- MST28 (DUP240 family protein MST28): located in, IDA PMID:12925749; IEA
- MTC1 (DUF5427 domain-containing protein MTC1): located in, HDA PMID:14562095
- NEO1 (aminophospholipid-translocating P4-type ATPase NEO1): located in, IDA PMID:15314152
- NPR1 (serine/threonine protein kinase NPR1): located in, IDA PMID:17095607
- PEP1 (type I sorting receptor): is active in, IBA | located in, IDA PMID:20936498; IEA
- PEP12 (SNAP receptor PEP12): located in, IMP PMID:8730101
- PIS1 (CDP-diacylglycerol--inositol 3-phosphatidyltransferase): is active in, IBA | located in, IDA PMID:8543066
- PMR1 (Ca(2+)/Mn(2+)-transporting P-type ATPase PMR1): located in, IDA PMID:23569283
- PRD1 (metalloendopeptidase): located in, IDA PMID:8218194
- PSG1 (Psg1p): located in, IDA PMID:28727280
- RBD2 (putative rhomboid protease RBD2): located in, HDA PMID:14562095; IEA
- RCY1 (Rcy1p): located in, IDA PMID:15537705
- RGP1 (Rgp1p): located in, IDA PMID:10990452; EXP PMID:11689439; IEA
- RHO1 (Rho family GTPase RHO1): located in, IDA PMID:1918143
- RIC1 (Ric1p): located in, IDA PMID:10990452
- RSP5 (NEDD4 family E3 ubiquitin-protein ligase): located in, IDA PMID:14657247
- RTN1 (Rtn1p): located in, IDA PMID:16002643
- RUD3 (Rud3p): is active in, IBA | located in, HDA PMID:14562095; ISS PMID:10512869
- SBE2 (Sbe2p): located in, IDA PMID:10679005; IEA
- SEC12 (Sar family guanine nucleotide exchange factor SEC12): located in, IDA PMID:3047151; IEA
- SEC14 (phosphatidylinositol/phosphatidylcholine transfer protein SEC14): located in, IDA PMID:1997207
- SEC18 (AAA family ATPase SEC18): located in, IDA PMID:23613772
- SEC22 (SNAP receptor SEC22): located in, IDA PMID:9580559
- SEC7 (Arf family guanine nucleotide exchange factor SEC7): located in, EXP PMID:18832381; EXP PMID:1986005; IEA
- SGM1 (Sgm1p): is active in, IBA | located in, HDA PMID:14562095; IEA
- STE6 (ATP-binding cassette a-factor transporter STE6): located in, IDA PMID:8045256
- STV1 (H(+)-transporting V0 sector ATPase subunit a): located in, IDA PMID:11592965; IDA PMID:11948198
- SUR1 (mannosylinositol phosphorylceramide synthase catalytic subunit SUR1): located in, NAS PMID:12954640
- TCA17 (Tca17p): located in, IDA PMID:19220810; IEA
- TMN3 (Tmn3p): located in, HDA PMID:14562095
- TPO5 (Tpo5p): located in, IDA PMID:15668236
- TRS85 (Trs85p): located in, IDA PMID:23986483
- TUL1 (ubiquitin-protein ligase TUL1): located in, IDA PMID:11788821
- VPS51 (Vps51p): located in, IDA PMID:12377769; IEA
- VPS52 (Vps52p): located in, IDA PMID:10637310; IEA
- VPS53 (Vps53p): located in, IDA PMID:10637310; IEA
- VPS54 (Vps54p): located in, IDA PMID:10637310; IEA
- VPS74 (Vps74p): located in, IDA PMID:18410729; IDA PMID:19837035; IEA | part of, IDA PMID:24019977
- VRG4 (GDP-mannose transporter): located in, IDA PMID:9395539
- YCR043C (uncharacterized protein): located in, HDA PMID:14562095
- YCX1 (Ycx1p): is active in, IDA PMID:36965615
- YIP3 (Yip3p): is active in, IBA | located in, IDA PMID:16002643
- YIP4 (Yip4p): located in, IDA PMID:17178117; IEA
- YIP5 (Yip5p): is active in, IBA | located in, IDA PMID:17178117; IEA
- YKL063C (uncharacterized protein): located in, HDA PMID:14562095
- YKT6 (palmitoyltransferase YKT6): is active in, IBA | located in, IDA PMID:18541004
- YND1 (apyrase): is active in, IBA | located in, HDA PMID:14562095; IEA
- YOL107W (uncharacterized protein): located in, HDA PMID:14562095
- YPT31 (Rab family GTPase YPT31): is active in, IBA | located in, IDA PMID:15537705; IEA
- YPT32 (Rab family GTPase YPT32): is active in, IBA | located in, IDA PMID:15537705; IEA
- YPT6 (Rab family GTPase YPT6): is active in, IBA | located in, IDA PMID:24194547; IEA
- YUR1 (mannosyltransferase YUR1): is active in, IBA | located in, IDA PMID:8631921

Genes annotated directly: is active in, IBA (26):
ERF2 PFA3 BSD2 ERV25 PFA5 KTR6 EMP24 YPT1 ERP6 KTR3 MSC2 ERP4 LEM3 SWF1 YHC3 PFA4 YNR066C YNR065C ERP2 PTM1 ENV7 ERP3 YGR127W ERP1 YPT11
ERP5

Genes annotated directly: located in, IEA (51):
VPS15 CHS5 SEC21 BSC6 GCS1 TRS23 CHS6 GLO3 BCH1 TRS130 DRS2 AGE2 YPR089W GGA1 CCC2 VPS45 GGA2 SVF1 SVP26 VPS34 VPS38 VPS13 KTD1 TRS20 GET3
TRS65 MRL1 CPD1 TLG2 TRS31 BET5 ENT3 BUD7 BCH2 TRS120 APL4 KEX1 BET3 MNN10 HOC1 TLG1 TVP23 BUG1 TRS33 ARF3 DNF1 MNN11 DNF3 PIK1 SBE22
KEX2

Genes annotated directly: is active in, IBA | located in, IEA (9):
BOS1, YNR048W, GRH1, CDC50, VTI1, MNT4, VTH1, YHL017W, VTH2

Complexes and other annotated entities (9):
- Adapter complex AP-3: located in, IC PMID:9335339
- alpha-1,6-mannosyltransferase complex, M-Pol II variant: located in, IDA PMID:8991513
- GARP tethering complex: located in, IDA PMID:12686613
- Inositol phosphorylceramide synthase complex: located in, IDA PMID:10888667; HDA PMID:14690591
- Mannosyl phosphorylinositol ceramide synthase CSH1-CSG2: located in, IDA PMID:12954640
- Mannosyl phosphorylinositol ceramide synthase SUR1-CSG2: located in, NAS PMID:12954640
- MST27-MST28 vesicle formation complex: located in, IDA PMID:12925749
- Ric1-Rgp1 guanyl-nucleotide exchange factor complex: located in, IDA PMID:10990452
- TRAPP II complex: located in, IDA PMID:19843283

Further genes annotated to more specific terms (134):
AGE1, ALG13, ALG14, ANP1, ANY1, APL1, APL2, APM1, APM2, ATG27, ATG9, ATX2, BET1, CHC1, CLC1, COG1, COG2, COG3, COG4, COG5, COG6, COG7, COG8, COP1, COY1,
DOP1, DSC2, DSC3, ECM30, EMP46, EMP47, ERD2, ERV14, ERV41, ERV46, EXP1, FAR11, FAR3, FRQ1, GEA1, GEA2, GET1, GET2, GLD1, GMH1, GNT1, GOS1, GVP36, GYP6, HUT1,
HVG1, IPT1, KES1, KRE6, LPP1, LSB6, LST8, MCD4, MIL1, MNN14, MNN9, NHX1, OCH1, OPT2, PER1, PSD2, RER1, RET2, RET3, SAC1, SAR1, SEC23, SEC24, SEC26, SEC27,
SEC28, SEC9, SED4, SED5, SFB2, SFB3, SFT1, SFT2, SLY1, SLY41, SMF2, SNC1, SNC2, SNX3, SPF1, SPO20, SPS18, SSO1, SSO2, STE13, SWH1, SYN8, SYS1, SYT1, TOR1,
TRX1, TRX2, TVP15, TVP18, TVP38, UBX3, UIP5, USO1, VAN1, VMA1, VMA10, VMA11, VMA13, VMA16, VMA2, VMA3, VMA4, VMA5, VMA6, VMA7, VMA8, VMA9, VOA1, VPS30, VPS5,
VPS8, YEA4, YIF1, YIP1, YJL193W, YMD8, YOP1, YOS1, YPR170W-B

GO term: Golgi apparatus
A membrane-bound cytoplasmic organelle of the endomembrane system that further processes the core oligosaccharides (e.g. N-glycans) added to proteins in the endoplasmic reticulum and packages them into membrane-bound vesicles. The Golgi apparatus operates at the intersection of the secretory, lysosomal, and endocytic pathways.
Identifier: GO:0005794
Synonyms: Golgi complex
Parent terms: is a intracellular membrane-bounded organelle; part of cytoplasm; part of endomembrane system
Child terms with annotated genes: Golgi membrane (185); GARP complex (4); Golgi lumen (4); cis-Golgi network (19); COG complex (8); COPI vesicle coat (8); clathrin coat of trans-Golgi network vesicle (8); exomer complex (5); Ric1-Rgp1 guanyl-nucleotide exchange factor complex (2); inositol phosphoceramide synthase complex (3); Golgi apparatus subcompartment (84); TRAPPII protein complex (10); TRAPPIII protein complex (7)
